Organism: Homo sapiens
Source: Enrichr library PFOCR Pathways 2023
Set type: genes read from a pathway figure of a published paper
Resource: https://pfocr.wikipathways.org/

Genes (20):
NEFH, NEFM, BAD, CASP9, FAS, NCSTN, GSK3B, CCS, CASP7, CAT, APP, TNF, DAXX, BID, CASP3, LPL, IDE, NEFL, SNCA, PRPH

Set: PMC6710759 F1
Study: PMC6710759
